nhr-77 (Nuclear hormone receptor family member nhr-77)
Caenorhabditis elegans, TransmiR v3, ChIP-seq

Level 1: binding at a predicted promoter (19):
cel-mir-2216 cel-mir-243 cel-mir-354 cel-mir-1824 cel-mir-249 cel-mir-60 cel-mir-74 cel-mir-1830 cel-mir-84 cel-mir-4922-2 cel-mir-246 cel-mir-356a cel-mir-2221 cel-mir-5549 cel-mir-5595 cel-mir-239a cel-mir-230 cel-mir-1832a cel-mir-73

Level 2: binding at a promoter supported by high-throughput data (9):
- cel-let-7
- cel-mir-2215
- cel-mir-229
- cel-mir-54
- cel-mir-55
- cel-mir-56
- cel-mir-64
- cel-mir-65
- cel-mir-66
